Organism: Mus musculus
Source: DIANA-TarBase v9

Targets supported by HITS-CLIP (45):
- Nt5c2 (5'-nucleotidase, cytosolic II)
- Firrm (FIGNL1 interacting regulator of recombination and mitosis)
- Ptafr (platelet-activating factor receptor)
- Mindy2 (MINDY lysine 48 deubiquitinase 2)
- Golt1b (golgi transport 1B)
- Myo1g (myosin IG)
- Zfx (zinc finger protein X-linked)
- Mmp12 (matrix metallopeptidase 12)
- Phf12 (PHD finger protein 12)
- Lrp1 (low density lipoprotein receptor-related protein 1)
- Oxr1 (oxidation resistance 1)
- Ppm1h (protein phosphatase 1H (PP2C domain containing))
- Stab1 (stabilin 1)
- Arfgef1 (ARF guanine nucleotide exchange factor 1)
- Tmpo (thymopoietin)
- Cul1 (cullin 1)
- Ptprj (protein tyrosine phosphatase receptor type J)
- Slc2a1 (solute carrier family 2 (facilitated glucose transporter), member 1)
- Zbtb20 (zinc finger and BTB domain containing 20)
- Mrps9 (mitochondrial ribosomal protein S9)
- Tnfrsf1a (tumor necrosis factor receptor superfamily, member 1a)
- Spry2 (sprouty RTK signaling antagonist 2)
- Fnip2 (folliculin interacting protein 2)
- Otud4 (OTU domain containing 4)
- Taok1 (TAO kinase 1)
- Laptm4a (lysosomal-associated protein transmembrane 4A)
- Smc4 (structural maintenance of chromosomes 4)
- Usp37 (ubiquitin specific peptidase 37)
- H2bc8 (H2B clustered histone 8)
- H3f3b (H3.3 histone B)
- Ergic1 (endoplasmic reticulum-golgi intermediate compartment 1)
- Huwe1 (HECT, UBA and WWE domain containing 1)
- Bmpr2 (bone morphogenetic protein receptor type 2)
- Kmt2a (lysine (K)-specific methyltransferase 2A)
- Ppp3cb (protein phosphatase 3, catalytic subunit, beta isoform)
- Pdlim5 (PDZ and LIM domain 5)
- Atf6 (activating transcription factor 6)
- Prrc2c (proline-rich coiled-coil 2C)
- Gltp (glycolipid transfer protein)
- Rbm25 (RNA binding motif protein 25)
- Traf3 (TNF receptor-associated factor 3)
- Bltp2 (bridge-like lipid transfer protein family member 2)
- Slc4a7 (solute carrier family 4, sodium bicarbonate cotransporter, member 7)
- Sdcbp (syndecan binding protein)
- Lrrfip2 (leucine rich repeat (in FLII) interacting protein 2)

microRNA: mmu-miR-223-5p
